rRNA catabolic process
Sus scrofa, Gene Ontology annotations

The chemical reactions and pathways resulting in the breakdown of rRNA, ribosomal RNA, a structural constituent of ribosomes.

Identifier: GO:0016075
Synonyms: rRNA breakdown; rRNA catabolism; rRNA degradation
Parent terms: is a RNA catabolic process; is a rRNA metabolic process
Child terms with annotated genes: nonfunctional rRNA decay (2)
Aspect: biological process
Evidence codes: IBA biological aspect of ancestor; IEA electronic annotation

Genes annotated directly (2):
- ERN2 (endoplasmic reticulum to nucleus signaling 2): involved in, IEA
- TRIR (telomerase RNA component interacting RNase): involved in, IEA

Genes annotated directly: involved in, IBA; IEA (4):
- DIS3 (DIS3 homolog, exosome endoribonuclease and 3'-5' exoribonuclease)
- DIS3L (DIS3 like exosome 3'-5' exoribonuclease)
- SLFN14 (schlafen family member 14)
- XRN1 (5'-3' exoribonuclease 1)

Genes annotated directly: involved in, IBA (5):
- EXOSC4 (exosome component 4)
- EXOSC6 (exosome component 6)
- EXOSC7 (exosome component 7)
- EXOSC8 (exosome component 8)
- EXOSC9 (exosome component 9)

Further genes annotated to more specific terms (2):
RIOK3, RNF10
